Williopsis mrakii: curated Gene Ontology annotations
Source: UniProt-GOA
Evidence codes: ISS sequence or structural similarity

cytochrome-c oxidase activity (molecular function, GO:0004129)
- COX2 (Cytochrome c oxidase subunit 2): enables, ISS

mitochondrial inner membrane (cellular component, GO:0005743)
- COX2: located in, ISS
